Drugs and their targets in the Therapeutic Target Database (DSigDB)
Organism: Homo sapiens
Each line gives the genes, then the name.

inhibitor of CCKAR -> CHEMBL208171
inhibitor of CCKAR -> CHEMBL49085
inhibitor of CCKAR -> CHEMBL384035
inhibitor of CCKAR -> CHEMBL216831
inhibitor of CCKAR -> CHEMBL273880
agonist of CCKAR; drug s of CCKAR -> A71378
inhibitor of CCKAR -> CHEMBL9308
inhibitor of CCKAR -> Pranazepide
agonist of CCKAR; drug s of CCKAR -> Fpl 14294
inhibitor of CCKAR -> CHEMBL410985
inhibitor of CCKAR -> CHEMBL169466
inhibitor of CCKAR -> CHEMBL58699
inhibitor of CCKAR -> CHEMBL216571
antagonist of CCKAR -> DEVAZEPIDE
inhibitor of CCKAR -> L-740093
antagonist of CCKAR; drug s of CCKAR -> Tarazepide
inhibitor of CCKAR -> CHEMBL233457
inhibitor of CCKAR -> CHEMBL218651
inhibitor of CCKAR -> CHEMBL8893
inhibitor of CCKAR -> CHEMBL377157
inhibitor of CCKAR -> CHEMBL380355
inhibitor of CCKAR -> CHEMBL422036
inhibitor of CCKAR, CCKBR -> CHEMBL113718
inhibitor of CCKAR, CCKBR -> tetragastrin
inhibitor of CCKAR, CCKBR -> PD-140548
inhibitor of CCKAR, CCKBR -> CCK-Opioid Peptide, 1
inhibitor of CCKAR, CCKBR -> CI-988
inhibitor of CCKAR, CCKBR -> CHEMBL375412
inhibitor of CCKAR, CCKBR -> CHEMBL141630
inhibitor of CCKAR, CCKBR -> CCK-Opioid Peptide, 12
inhibitor of CCKAR, CCKBR -> CCK-Opioid Peptide, 8
inhibitor of CCKAR, CCKBR -> CCK-Opioid Peptide, 14
inhibitor of CCKAR, CCKBR -> CHEMBL374325
inhibitor of CCKAR, CCKBR -> PD-135666
inhibitor of CCKAR, CCKBR -> CCK-Opioid Peptide, 2
inhibitor of CCKAR, CCKBR -> CHEMBL145133
inhibitor of CCKAR, CCKBR -> Kinevac
inhibitor of CCKAR, CCKBR -> CCK-Opioid Peptide, 9
inhibitor of CCKAR, CCKBR -> Boc-Asp-Tyr(So3-)-Nle-Gly-Trp-Asp-Phe-NH2
inhibitor of CCKAR, CCKBR -> CCK-Opioid Peptide, 13
